nitrobenzene metabolic process
Bos taurus, Gene Ontology annotations

The chemical reactions and pathways involving nitrobenzene (nitrobenzol), a derivative of benzene with an NO2 group attached to the ring. It is a yellow aromatic liquid used in perfumery and manufactured in large quantities in the preparation of aniline.

Identifier: GO:0018916
Synonyms: nitrobenzene metabolism
Parent terms: is a benzene-containing compound metabolic process
Aspect: biological process
Evidence codes: IEA electronic annotation

Genes annotated directly (1):
- LOC783879 (glutathione S-transferase mu 1): involved in, IEA
